Organism: Mus musculus
Source: Gene Ontology annotations
Aspect: biological process
Evidence codes: IDA direct assay; IEA electronic annotation; IMP mutant phenotype; ISO sequence orthology

Genes annotated directly (5):
- Hvcn1 (hydrogen voltage-gated channel 1): involved in, IDA PMID:16556803; IEA
- Adgrf2 (adhesion G protein-coupled receptor F2): acts upstream of or within, IMP (occurs in tooth epithelium) PMID:36929047
- Ca2 (carbonic anhydrase 2): involved in, IEA
- Trpv1 (transient receptor potential cation channel, subfamily V, member 1): acts upstream of or within, IMP PMID:10764638; ISO
- Allc (allantoicase): acts upstream of or within, IDA PMID:11852104

Genes annotated directly: involved in, ISO; IEA (5):
- Arsa (arylsulfatase A)
- P2rx5 (purinergic receptor P2X, ligand-gated ion channel, 5)
- Clcn7 (chloride channel, voltage-sensitive 7)
- Gba1 (glucosylceramidase beta 1)
- Gja1 (gap junction protein, alpha 1)

Genes annotated directly: involved in, ISO (9):
- Mafg (Maf bZIP transcription factor G)
- Kcnma1 (potassium large conductance calcium-activated channel, subfamily M, alpha member 1)
- Arsb (arylsulfatase B)
- Abcc8 (ATP-binding cassette, sub-family C member 8)
- Tg (thyroglobulin)
- Ttpa (tocopherol (alpha) transfer protein)
- Pam (peptidylglycine alpha-amidating monooxygenase)
- Gja3 (gap junction protein, alpha 3)
- Sts (steroid sulfatase)

Further genes annotated to more specific terms (39):
Lgmn, Gip, Scnn1b, Kcnk3, Ctss, Pkd2l1, Icmt, Kcnk1, Gpr31b, Gpr4, Acer1, Gpr151, Gh, Asic1, Hyal1, Scnn1a, Rab11b, Gpr65, Mcoln1, Rab11fip5, Gnas, Insrr, Gna11, Pcmt1, Pkd1l3,
Asic2, Slc9a1, Gpr68, Chp1, Kcne1, Asic3, Serpinf1, Gpld1, Scnn1g, Gnaq, Kcnk9, Kcnk18, Kcnk4, Sst

GO term: response to pH
Any process that results in a change in state or activity of a cell or an organism (in terms of movement, secretion, enzyme production, gene expression, etc.) as a result of a pH stimulus. pH is a measure of the acidity or basicity of an aqueous solution.
Identifier: GO:0009268
Parent terms: is a response to abiotic stimulus
Child terms with annotated genes: response to alkaline pH (5); response to acidic pH (30); cellular response to pH (33)
